# Reduced circulating catalase activity

Organism: Homo sapiens
Source: Human Phenotype Ontology gene annotations

Activity or concentration of catalase in the blood circulation below the lower limit of normal.

Genes with this phenotype in their diseases (1):
- CAT (catalase): Acatalasemia (ORPHA:926, very frequent); acatalasia (OMIM:614097)

Identifier: HP:0012517
Synonyms: Reduced catalase level
Parent terms: is a Abnormal circulating enzyme concentration or activity
